Organism: Homo sapiens
Source: Harmonizome dataset GeneRIF Biological Term Annotations
Set type: biological term
Association: gene-biological term associations from literature-supported statements describing functions of genes
Measurement: association by literature curation

Genes (318):
AAGAB, ABCA1, ABCA4, ABCB1, ABCC6, ABCG2, ACADM, ACVRL1, ADA2, ADAM17, ADIPOQ, ADRA2A, ADRB2, AKR1B1, ALAS2, ALOX12B, ALOXE3, ANGPTL3, ANK2, APOB, APOC3, APP, APTX, ARF6, ARG1,
ARX, ASPA, ASXL1, ATAD5, ATP13A2, ATP1A2, ATP6V0A2, ATXN1, AVPR2, BACE1, BAP1, BLK, BMP4, BRCA2, BRCC3, BRF1, BTK, C1GALT1C1, CACNA1C, CACNA2D1, CACNB2, CAMTA1, CASR, CAVIN4, CCM2,
CES1P1, CFTR, CHD2, CHEK1, CHL1, CHM, CKAP2L, CLDN1, CLMP, CNP, COL2A1, COPS2, CP, CPSF6, CRIPTO, CRPPA, CSF3R, CSTA, CTRC, CYP11A1, CYP1B1, CYP2C19, CYP2C9, CYP3A5, CYP4A11,
DAPK3, DDAH1, DDR2, DEPDC5, DGAT1, DMD, DMRT1, DNAAF11, DNAAF3, DNAJB2, DNAJC3, DNASE1L1, DRC1, DSP, EFTUD2, EGFR, EIF4EBP1, EPAS1, ERBB4, ERG, EZH2, FAM161A, FAM20A, FANCB, FBLIM1,
FECH, FERMT1, FERMT2, FGF8, FGFR1, FGFR3, FHL1, FLG, FLT3, FOXM1, FUS, GABRA1, GALNT2, GATA4, GATA5, GATA6, GDF1, GJA8, GJB2, GNAS, GOLPH3, GORAB, GPC3, GPD1L, GPR143,
GRIN1, GRK5, GRN, GSK3B, HAMP, HCCS, HCN2, HCN4, HDAC8, HNF1A, HNF4A, HNRNPLL, HOXA9, HOXC13, HSPD1, IDH3B, IGF1R, IGSF1, IL10RA, IL18R1, IL18RAP, IL1R1, IL23R, IL6, ILDR1,
ITGB1, ITGB6, JPH2, KANSL1, KARS1, KCNC1, KCNH2, KCNJ2, KCNQ1, KIF14, KIF1B, KISS1R, KL, KLK1, KRIT1, KRT5, L1CAM, LAMB2, LGI1, LIPG, LITAF, LPL, LRP6, LZTR1, MBD1,
MC1R, MC2R, MC4R, MCHR1, MECP2, MGME1, MICU1, MIR142, MSH3, MSTN, MTM1, MYC, MYD88, MYLK, MYO5B, NCSTN, NEUROD1, NF1, NIPBL, NKX2-5, NKX3-1, NLGN2, NOD2, NRL, NSD1,
NUMB, OCLN, OPTN, OTX2, P2RX7, PALB2, PARK7, PAX6, PAX9, PBRM1, PCNT, PCSK9, PCYT1A, PDCD10, PHOX2B, PINK1, PITX2, PKLR, PMS2, POMGNT1, PON1, POT1, POU1F1, POU2F1, PPARG,
PRKN, PRLR, PROK2, PROKR2, PSEN1, PSENEN, PTCH1, PTH1R, PTPN11, PTPN22, PTPRT, RAB18, RAB5A, RACK1, RAD51D, RAF1, RBCK1, RBM28, RDH12, RET, RETREG1, RIN1, RNASET2, SBF2, SCN1A,
SCN5A, SCN9A, SDHA, SDHAF2, SDHB, SETD1A, SETD2, SETX, SIL1, SIX3, SLC12A4, SLC22A1, SLC22A12, SLC22A5, SLC29A3, SLC2A9, SLC40A1, SLC46A1, SLC6A3, SLC9A9, SMAP1, SOCS6, SOX10, SP4, SPATA7,
SPG11, SPG7, SPINK1, SPINT2, SREBF1, STAT3, SYN1, TAC3, TACR3, TAFAZZIN, TARDBP, TBC1D20, TBX1, TDP1, TDRD7, TERT, TET2, TLN1, TLR2, TLR3, TMPRSS2, TP53, TPH2, TRAP1, TRAPPC9,
TRPM6, TRPV4, TSHR, TYMP, TYROBP, UBE2L6, UNC13D, UTRN, VHL, VWF, WASL, WEE1, WFS1, WRN, YAP1, ZIC2, ZMPSTE24, ZNF469

Set: lossoffunction
